# mid erythroid, bonemarrow pelvis

Organism: Homo sapiens
Source: Human Reference Atlas ASCT+B tables
Organ: bonemarrow pelvis

Gene markers (6):
CD36 KLF1 RHAG RHCE SPTA1 TSPO2

Protein markers (6):
- CD105-
- CD117-
- CD71+
- CD45-
- CD36+
- CD235a+

Located in: Bone marrow
